positive regulation of axon extension
Caenorhabditis elegans, Gene Ontology annotations

Any process that activates or increases the frequency, rate or extent of axon extension.

Identifier: GO:0045773
Synonyms: up regulation of axon extension; up-regulation of axon extension; upregulation of axon extension
Parent terms: is a positive regulation of cell growth; is a regulation of axon extension; is a positive regulation of developmental growth; is a positive regulation of axonogenesis
Regulates: positively regulates axon extension
Child terms with annotated genes: positive regulation of axon extension involved in regeneration (9); positive regulation of axon extension involved in axon guidance (2)
Aspect: biological process
Evidence codes: IGI genetic interaction; IMP mutant phenotype

Genes annotated directly (4):
- unc-53 (Adapter protein unc-53;Calponin-homology (CH) domain-containing protein): involved in, IMP PMID:12091307
- dlk-1 (Mitogen-activated protein kinase kinase kinase dlk-1): involved in, IGI with flp-6 PMID:24810406; IGI with flp-6, ppm-2 PMID:24810406; IGI with ppm-2 PMID:24810406; IGI with ppm-2, glo-4 PMID:24810406
- zag-1 (Zinc finger E-box-binding homeobox protein zag-1): involved in, IMP PMID:12835394
- unc-5 (Netrin receptor unc-5): involved in, IMP PMID:12435363

Further genes annotated to more specific terms (9):
- cebp-1 (CCAAT/enhancer-binding protein homolog 1)
- ets-4 (Transcription factor ets-4)
- ima-3 (Importin subunit alpha-3)
- mak-2 (MAP kinase-activated protein kinase mak-2)
- mek-1 (Dual specificity mitogen-activated protein kinase kinase mek-1)
- mkk-4 (MAP kinase kinase mkk-4)
- mlk-1 (Mitogen-activated protein kinase kinase kinase mlk-1)
- pmk-3 (Mitogen-activated protein kinase pmk-3;mitogen-activated protein kinase)
- rig-6 (Contactin rig-6)
